Relations of Homo sapiens CUL3 in curated interaction databases, through Pathway Commons (part 1 of 4)

CUL3 interacts with AAR2 (IntAct/BioGRID) [PMID 21145461, 35563538]; AARS1 (BioGRID) [PMID 35563538]; AARS2 (BioGRID) [PMID 35563538]; AASS (BioGRID) [PMID 35563538]; ABCA13 (IntAct/BioGRID) [PMID 21145461]; ABCB7 (BioGRID) [PMID 35563538]; ABCD3 (IntAct/BioGRID) [PMID 21145461, 35563538]; ABCE1 (IntAct/BioGRID) [PMID 21145461, 35563538]; ABCF2 (BioGRID) [PMID 35563538]; ABLIM1 (BioGRID) [PMID 35563538]; ABRAXAS1 (BioGRID) [PMID 35563538]; ABTB1 (IntAct/BioGRID) [PMID 21145461, 25416956, 31515488]; ABTB2 (BioGRID/HPRD) [PMID 18429817, 18459963, 36936774]; ABTB3 (BioGRID) [PMID 35563538]; ACACA (BioGRID) [PMID 35563538]; ACADM (IntAct/BioGRID) [PMID 21145461]; ACAT1 (BioGRID) [PMID 21145461]; ACBD3 (IntAct/BioGRID) [PMID 21145461, 22863883]; ACIN1 (IntAct/BioGRID) [PMID 21145461]; ACLY (IntAct/BioGRID) [PMID 21145461, 27664236, 35563538]; ACOT7 (IntAct/BioGRID) [PMID 26949739]; ACOT8 (BioGRID) [PMID 35563538]; ACOT9 (BioGRID) [PMID 35563538]; ACSL3 (BioGRID) [PMID 35563538]; ACTA2 (IntAct/BioGRID) [PMID 21145461].
CUL3 interacts with ACTB (IntAct/BioGRID) [PMID 21145461, 35563538]; ACTBL2 (IntAct/BioGRID) [PMID 21145461]; ACTL6A (IntAct/BioGRID) [PMID 21145461, 35563538]; ACTN4 (BioGRID) [PMID 35563538]; ACTR1A (IntAct/BioGRID) [PMID 21145461, 35563538]; ACTR1B (IntAct/BioGRID) [PMID 21145461]; ACTR2 (IntAct/BioGRID) [PMID 21145461, 35563538]; ADAM10 (BioGRID) [PMID 35563538]; ADAM15 (BioGRID) [PMID 35563538]; ADAM17 (BioGRID) [PMID 35563538]; ADAM9 (BioGRID) [PMID 35563538]; ADAMTS1 (BioGRID) [PMID 35563538]; ADAMTSL1 (BioGRID) [PMID 35563538]; ADAR (IntAct/BioGRID) [PMID 21145461, 26949739]; ADD3 (IntAct/BioGRID) [PMID 26949739]; ADGRE5 (BioGRID) [PMID 35563538]; ADNP (BioGRID) [PMID 35563538]; ADSS2 (IntAct/BioGRID) [PMID 21145461]; AFG2A (BioGRID) [PMID 35563538]; AFG2B (IntAct/BioGRID) [PMID 21145461, 35563538]; AFG3L2 (BioGRID) [PMID 35563538]; AGK (IntAct/BioGRID) [PMID 21145461]; AGL (IntAct/BioGRID) [PMID 21145461]; AGO1 (IntAct/BioGRID) [PMID 21145461]; AGO2 (IntAct/BioGRID) [PMID 21145461].
CUL3 interacts with AGO3 (IntAct/BioGRID) [PMID 21145461]; AGRN (BioGRID) [PMID 35563538]; AHCTF1 (BioGRID) [PMID 35563538]; AHCY (IntAct/BioGRID) [PMID 21145461, 35831314]; AHR (BioGRID) [PMID 35563538]; AHSA1 (IntAct/BioGRID) [PMID 21145461, 35563538]; AIFM1 (IntAct/BioGRID) [PMID 21145461, 35563538]; AIMP2 (BioGRID) [PMID 35563538]; AIRIM (BioGRID) [PMID 35563538]; AK2 (IntAct/BioGRID) [PMID 21145461, 35563538]; AK6 (BioGRID) [PMID 35563538]; AKAP1 (BioGRID) [PMID 35563538]; AKAP11 (IntAct/BioGRID) [PMID 21145461, 35563538]; AKAP13 (BioGRID) [PMID 35563538]; AKAP8 (IntAct/BioGRID) [PMID 21145461, 35563538]; AKAP8L (IntAct/BioGRID) [PMID 21145461, 26949739, 35563538]; AKAP9 (BioGRID) [PMID 35563538]; ALB (BioGRID) [PMID 35563538]; ALDH18A1 (IntAct/BioGRID) [PMID 21145461, 35563538]; ALDH1B1 (IntAct/BioGRID) [PMID 21145461, 35563538]; ALDH2 (IntAct/BioGRID) [PMID 21145461]; ALDH3A2 (IntAct/BioGRID) [PMID 21145461, 35563538]; ALDOA (IntAct/BioGRID) [PMID 21145461, 35563538]; ALG1 (BioGRID) [PMID 35563538]; ALG13 (BioGRID) [PMID 35563538].
CUL3 interacts with ALG3 (HPRD) [PMID 18303015]; ALKBH4 (BioGRID) [PMID 35563538]; ALYREF (IntAct/BioGRID) [PMID 21145461, 35563538]; AMBRA1 (IntAct) [PMID 21145461]; AMMECR1 (BioGRID) [PMID 35563538]; AMMECR1L (BioGRID) [PMID 35563538]; AMOT (IntAct/BioGRID) [PMID 21145461]; AMPD1 (IntAct/BioGRID) [PMID 21145461]; ANAPC1 (BioGRID) [PMID 35563538]; ANAPC2 (BioGRID) [PMID 35563538]; ANAPC4 (BioGRID) [PMID 35563538]; ANAPC5 (BioGRID) [PMID 35563538]; ANAPC7 (BioGRID) [PMID 35563538]; ANK1 (BioGRID) [PMID 22573887]; ANK3 (BioGRID) [PMID 35563538]; ANKFY1 (IntAct/BioGRID) [PMID 21145461, 29038302]; ANKRD27 (BioGRID) [PMID 35563538]; ANKRD28 (BioGRID) [PMID 35563538]; ANKRD39 (IntAct/BioGRID) [PMID 21145461, 28514442, 33961781, 34591642, 35563538]; ANKRD52 (BioGRID) [PMID 35563538]; ANKRD54 (BioGRID) [PMID 35563538]; ANP32A (BioGRID) [PMID 35563538]; AP1B1 (IntAct/BioGRID) [PMID 21145461]; AP1M1 (BioGRID) [PMID 35563538]; AP2B1 (IntAct/BioGRID) [PMID 21145461].
CUL3 interacts with AP2M1 (IntAct/BioGRID) [PMID 21145461, 35563538]; AP2S1 (BioGRID) [PMID 35563538]; APAF1 (BioGRID) [PMID 35563538]; APIP (BioGRID) [PMID 35563538]; APLP2 (BioGRID) [PMID 35563538]; APP (BioGRID) [PMID 21244100, 21832049, 35563538]; ARAF (BioGRID) [PMID 35563538]; ARB2A (BioGRID) [PMID 35563538]; ARCN1 (BioGRID) [PMID 35563538]; ARF4 (IntAct/BioGRID) [PMID 21145461, 35563538]; ARFGEF2 (BioGRID) [PMID 35563538]; ARFGEF3 (BioGRID) [PMID 35563538]; ARHGAP24 (BioGRID) [PMID 36168627]; ARHGDIA (IntAct/BioGRID) [PMID 21145461, 32876072]; ARHGEF12 (BioGRID) [PMID 21670212, 35563538]; ARHGEF2 (BioGRID) [PMID 35563538]; ARHGEF5 (BioGRID) [PMID 35563538]; ARID1A (IntAct/BioGRID) [PMID 21145461]; ARIH1 (IntAct/BioGRID) [PMID 24076655, 27565346, 33961781, 35563538, 35831314]; ARIH2 (BioGRID) [PMID 35563538]; ARL1 (IntAct/BioGRID) [PMID 21145461, 35563538]; ARL14EP (BioGRID) [PMID 35563538]; ARL2 (BioGRID) [PMID 35563538]; ARMC5 (IntAct/BioGRID) [PMID 21145461, 28514442, 33130828, 33961781, 35563538, 35687106]; ARMC6 (BioGRID) [PMID 35563538].
CUL3 interacts with ARMC8 (IntAct/BioGRID) [PMID 21145461]; ARRB1 (BioGRID) [PMID 27155323]; ARRB2 (BioGRID) [PMID 27155323]; ARSA (BioGRID) [PMID 35563538]; AS3MT (BioGRID) [PMID 35563538]; ASB13 (BioGRID) [PMID 35563538]; ASB6 (BioGRID) [PMID 35563538]; ASCC3 (BioGRID) [PMID 35563538]; ASH2L (BioGRID) [PMID 35563538]; ASNS (BioGRID) [PMID 35563538]; ASPH (IntAct/BioGRID) [PMID 21145461, 35563538]; ASPM (IntAct/BioGRID) [PMID 21145461, 35563538]; ATAD3A (IntAct/BioGRID) [PMID 21145461, 35563538]; ATAD3B (IntAct/BioGRID) [PMID 21145461]; ATF1 (BioGRID) [PMID 21145461, 35563538]; ATF2 (BioGRID) [PMID 18397884]; ATG2B (BioGRID) [PMID 35563538]; ATM (BioGRID) [PMID 35563538]; ATP1A1 (IntAct/BioGRID) [PMID 21145461, 35563538]; ATP1A2 (IntAct/BioGRID) [PMID 21145461]; ATP1A4 (BioGRID) [PMID 21145461]; ATP2A1 (IntAct/BioGRID) [PMID 21145461]; ATP2A2 (IntAct/BioGRID) [PMID 21145461, 35563538]; ATP5F1A (IntAct/BioGRID) [PMID 21145461, 35563538]; ATP5F1B (IntAct/BioGRID) [PMID 21145461, 35563538].
CUL3 interacts with ATP5F1C (BioGRID) [PMID 21145461, 35563538]; ATP5MK (BioGRID) [PMID 35563538]; ATP6AP2 (BioGRID) [PMID 35563538]; ATP6V1A (IntAct/BioGRID) [PMID 21145461, 35563538]; ATP6V1F (BioGRID) [PMID 35563538]; ATP6V1H (BioGRID) [PMID 35563538]; ATR (BioGRID) [PMID 35563538]; ATRN (BioGRID) [PMID 35563538]; ATXN10 (IntAct/BioGRID) [PMID 21145461, 35563538]; ATXN2 (IntAct/BioGRID) [PMID 21145461]; ATXN2L (IntAct/BioGRID) [PMID 21145461]; AUP1 (BioGRID) [PMID 35563538]; AURKA (BioGRID) [PMID 23213400]; AURKAIP1 (IntAct/BioGRID) [PMID 21145461]; AURKB (IntAct/BioGRID) [PMID 17543862, 26766443, 34591642, 35563538]; AZI2 (BioGRID) [PMID 35563538]; B3GALNT2 (BioGRID) [PMID 35563538]; BABAM1 (BioGRID) [PMID 35563538]; BABAM2 (BioGRID) [PMID 35563538]; BACH1 (BioGRID) [PMID 35563538]; BACH2 (BioGRID) [PMID 35563538]; BAG2 (IntAct/BioGRID) [PMID 21145461, 35563538]; BAG4 (IntAct/BioGRID) [PMID 21145461]; BAG5 (IntAct/BioGRID) [PMID 21145461, 35563538]; BANF1 (BioGRID) [PMID 35563538].
CUL3 interacts with BAP1 (BioGRID) [PMID 35446349]; BBS4 (IntAct/BioGRID) [PMID 21145461]; BCAT1 (BioGRID) [PMID 35563538]; BCDIN3D (IntAct/BioGRID) [PMID 21145461]; BCKDHA (IntAct/BioGRID) [PMID 21145461]; BCKDHB (IntAct/BioGRID) [PMID 21145461]; BCKDK (BioGRID) [PMID 35563538]; BCL11A (BioGRID) [PMID 35563538]; BCL6 (BioGRID) [PMID 24863065]; BCL7A (IntAct/BioGRID) [PMID 21145461]; BCLAF1 (IntAct/BioGRID) [PMID 21145461]; BECN1 (BioGRID) [PMID 33977871]; BICD2 (BioGRID) [PMID 28718761]; BIRC2 (BioGRID) [PMID 35563538]; BIRC6 (BioGRID) [PMID 35563538]; BLOC1S2 (BioGRID) [PMID 35563538]; BMI1 (BioGRID) [PMID 15897469, 35563538]; BOLA2 (BioGRID) [PMID 21145461, 35563538]; BOLA2B (BioGRID) [PMID 21145461, 35563538]; BOP1 (IntAct/BioGRID) [PMID 21145461]; BRAP (BioGRID) [PMID 35563538]; BRAT1 (BioGRID) [PMID 35563538]; BRCC3 (BioGRID) [PMID 35563538]; BRD4 (BioGRID) [PMID 28805820, 32416067]; BRIP1 (BioGRID) [PMID 35563538].
CUL3 interacts with BRIX1 (IntAct/BioGRID) [PMID 21145461, 35563538]; BRMS1 (BioGRID) [PMID 22085717]; BRWD1 (BioGRID) [PMID 25011449]; BSG (IntAct/BioGRID) [PMID 21145461]; BSPRY (BioGRID) [PMID 35563538]; BTAF1 (BioGRID) [PMID 35563538]; BTBD1 (IntAct/BioGRID) [PMID 17543862, 19295130, 19995937, 21145461, 25011449, 28514442 and 5 more]; BTBD10 (IntAct/BioGRID) [PMID 21145461, 21988832, 28514442, 33961781, 34591642, 34878901 and 1 more]; BTBD2 (IntAct/BioGRID) [PMID 17543862, 19295130, 19995937, 21145461, 32296183, 34591642 and 2 more]; BTBD3 (IntAct/BioGRID) [PMID 32296183, 34878901]; BTBD6 (IntAct/BioGRID) [PMID 32296183, 35563538]; BTBD7 (IntAct/BioGRID) [PMID 21145461, 35563538]; BTBD8 (IntAct/BioGRID) [PMID 21145461, 34878901, 35563538]; BTBD9 (IntAct/BioGRID) [PMID 21145461, 33130828, 34591642, 34878901, 35563538]; BTF3 (BioGRID) [PMID 35563538]; BTN1A1 (BioGRID) [PMID 35563538]; BUB1B (BioGRID) [PMID 35563538]; BUB3 (IntAct/BioGRID) [PMID 21145461, 35563538]; BUD23 (IntAct/BioGRID) [PMID 21145461]; BUD31 (BioGRID) [PMID 35563538]; BYSL (BioGRID) [PMID 35563538]; C15orf39 (BioGRID) [PMID 35563538]; C1QBP (IntAct/BioGRID) [PMID 21145461, 35563538]; C1orf35 (IntAct/BioGRID) [PMID 21145461]; C3 (IntAct) [PMID 34591642].
CUL3 interacts with C5orf22 (BioGRID) [PMID 35563538]; C8orf33 (IntAct/BioGRID) [PMID 21145461]; CAD (BioGRID) [PMID 21145461, 35563538]; CALCOCO2 (BioGRID) [PMID 35563538]; CALD1 (IntAct) [PMID 21145461]; CALM1 (BioGRID) [PMID 21145461, 35563538]; CALM2 (BioGRID) [PMID 21145461, 35563538]; CALM3 (BioGRID) [PMID 21145461, 35563538]; CALR (BioGRID) [PMID 35563538]; CALU (BioGRID) [PMID 35563538]; CAMK1 (BioGRID) [PMID 35563538]; CAMK1D (IntAct/BioGRID) [PMID 21988832]; CAMK2D (BioGRID) [PMID 35563538]; CAMK2G (IntAct/BioGRID) [PMID 21145461]; CAND1 (IntAct/BioGRID/HPRD) [PMID 12609982, 16449638, 21145461, 21249194, 22013077, 22405651 and 5 more]; CAND2 (BioGRID) [PMID 34878901, 35563538]; CANX (IntAct/BioGRID) [PMID 21145461, 35563538]; CAP1 (BioGRID) [PMID 35563538, 35831314]; CAPN1 (BioGRID) [PMID 35831314]; CAPN15 (BioGRID) [PMID 35563538]; CAPRIN1 (IntAct/BioGRID) [PMID 21145461]; CAPZA1 (IntAct/BioGRID) [PMID 21145461]; CAPZB (BioGRID) [PMID 35563538]; CARHSP1 (BioGRID) [PMID 35563538]; CARM1 (IntAct/BioGRID) [PMID 21145461, 35563538].
CUL3 interacts with CASP1 (BioGRID) [PMID 28247911]; CASP2 (BioGRID) [PMID 35563538]; CASP8 (IntAct/BioGRID) [PMID 19427028, 23142077, 25551360, 28574503]; CAV1 (BioGRID) [PMID 28499918]; CBFA2T2 (BioGRID) [PMID 35563538]; CBFA2T3 (BioGRID) [PMID 35563538]; CBL (BioGRID) [PMID 35563538]; CBLL1 (BioGRID) [PMID 35563538]; CBS (BioGRID) [PMID 35563538]; CBX1 (BioGRID) [PMID 35563538]; CBX3 (BioGRID) [PMID 35563538]; CBX5 (BioGRID) [PMID 35563538]; CCAR2 (IntAct/BioGRID) [PMID 21145461, 35563538]; CCDC110 (IntAct/BioGRID) [PMID 21145461]; CCDC138 (BioGRID) [PMID 35563538]; CCDC22 (IntAct/BioGRID) [PMID 23563313, 35831314]; CCDC39 (IntAct/BioGRID) [PMID 21145461]; CCDC47 (IntAct/BioGRID) [PMID 21145461, 35563538]; CCND1 (HPRD) [PMID 10500095]; CCNE1 (BioGRID/HPRD) [PMID 10500095, 17192413, 27477274, 31636116]; CCT2 (IntAct/BioGRID) [PMID 21145461, 26949739, 35563538]; CCT3 (IntAct/BioGRID) [PMID 21145461, 35563538]; CCT4 (BioGRID) [PMID 21145461, 35563538]; CCT5 (IntAct/BioGRID) [PMID 21145461, 35563538]; CCT6A (IntAct/BioGRID) [PMID 21145461, 35563538].
CUL3 interacts with CCT6B (BioGRID) [PMID 35563538]; CCT7 (IntAct/BioGRID) [PMID 21145461, 35563538]; CCT8 (IntAct/BioGRID) [PMID 21145461, 35563538]; CD274 (BioGRID) [PMID 29160310, 36198437]; CD2AP (BioGRID) [PMID 35831314]; CD2BP2 (IntAct/BioGRID) [PMID 21145461]; CD320 (BioGRID) [PMID 35563538]; CD84 (IntAct/BioGRID) [PMID 21145461]; CDC123 (BioGRID) [PMID 35563538]; CDC16 (BioGRID) [PMID 35563538]; CDC20 (BioGRID) [PMID 27780719]; CDC25A (IntAct/BioGRID) [PMID 21988832]; CDC34 (BioGRID) [PMID 19256485]; CDC37 (IntAct/BioGRID) [PMID 22939624, 35563538]; CDC42 (BioGRID) [PMID 31871319, 35563538]; CDC42BPB (BioGRID) [PMID 35563538]; CDC42EP1 (BioGRID) [PMID 35563538]; CDC45 (IntAct/BioGRID) [PMID 21145461, 35563538]; CDC5L (IntAct/BioGRID) [PMID 21145461]; CDC7 (BioGRID) [PMID 35563538]; CDCA2 (BioGRID) [PMID 35563538]; CDIN1 (BioGRID) [PMID 35563538]; CDK1 (IntAct/BioGRID) [PMID 21145461, 35563538]; CDK16 (BioGRID) [PMID 35563538]; CDK4 (IntAct/BioGRID) [PMID 21145461, 35563538].
CUL3 interacts with CDK5RAP1 (BioGRID) [PMID 35563538]; CDKAL1 (BioGRID) [PMID 35563538]; CDKN2A (BioGRID) [PMID 33504946]; CDKN2AIP (IntAct/BioGRID) [PMID 21145461]; CDR2L (BioGRID) [PMID 35563538]; CDX1 (BioGRID) [PMID 33961781]; CENPB (BioGRID) [PMID 35563538]; CENPF (BioGRID) [PMID 35563538]; CEP170 (BioGRID) [PMID 35563538]; CEP192 (BioGRID) [PMID 35563538]; CEP55 (BioGRID) [PMID 35563538]; CEP72 (BioGRID) [PMID 35563538]; CETN2 (BioGRID) [PMID 35563538]; CETN3 (BioGRID) [PMID 35563538]; CFAP300 (IntAct/BioGRID) [PMID 21145461]; CFL1 (BioGRID) [PMID 35563538]; CFTR (IntAct) [PMID 36012204]; CHAF1B (BioGRID) [PMID 35563538]; CHAMP1 (BioGRID) [PMID 35563538]; CHD4 (BioGRID) [PMID 35563538]; CHFR (BioGRID) [PMID 35563538]; CHID1 (BioGRID) [PMID 35563538]; CHP1 (BioGRID) [PMID 35563538]; CHUK (BioGRID) [PMID 35563538]; CHURC1 (BioGRID) [PMID 35563538].
CUL3 interacts with CIAO2B (BioGRID) [PMID 35563538]; CIAPIN1 (BioGRID) [PMID 35563538]; CIITA (BioGRID) [PMID 25011449]; CIP2A (BioGRID) [PMID 35563538]; CIRBP (IntAct/BioGRID) [PMID 21145461]; CIT (BioGRID) [PMID 31586073, 35563538]; CKAP4 (IntAct/BioGRID) [PMID 21145461, 35563538]; CKB (IntAct/BioGRID) [PMID 21145461, 35563538]; CKMT1A (BioGRID) [PMID 21145461]; CKMT1B (BioGRID) [PMID 21145461]; CLCC1 (IntAct/BioGRID) [PMID 21145461]; CLGN (BioGRID) [PMID 35563538]; CLINT1 (IntAct/BioGRID) [PMID 21145461]; CLIP1 (BioGRID) [PMID 35563538]; CLK1 (BioGRID) [PMID 26167880]; CLNS1A (BioGRID) [PMID 35563538]; CLPB (IntAct/BioGRID) [PMID 21145461, 34591642, 35563538]; CLPTM1L (BioGRID) [PMID 35563538]; CLPX (BioGRID) [PMID 35563538]; CLSPN (BioGRID) [PMID 35563538]; CLTA (IntAct/BioGRID) [PMID 21145461]; CLTC (IntAct/BioGRID) [PMID 21145461, 35563538]; CLTCL1 (IntAct/BioGRID) [PMID 21145461]; CMTR1 (IntAct/BioGRID) [PMID 21145461]; CNBP (BioGRID) [PMID 35563538].
CUL3 interacts with CNNM4 (IntAct/BioGRID) [PMID 21145461]; CNOT1 (BioGRID) [PMID 35563538]; CNP (BioGRID) [PMID 35563538]; COL6A1 (BioGRID) [PMID 35563538]; COLGALT1 (BioGRID) [PMID 35563538]; COMMD1 (BioGRID) [PMID 21778237]; COMMD8 (IntAct/BioGRID) [PMID 23563313, 35831314]; COMT (BioGRID) [PMID 35831314]; COP1 (BioGRID) [PMID 19295130]; COPA (BioGRID) [PMID 35563538]; COPB1 (BioGRID) [PMID 35563538]; COPB2 (BioGRID) [PMID 25011449, 35563538]; COPE (BioGRID) [PMID 35563538]; COPG1 (BioGRID) [PMID 35563538]; COPG2 (BioGRID) [PMID 35563538]; COPS2 (IntAct/DIP/BioGRID) [PMID 16045761, 19295130, 21145461, 26976604, 27029275, 28514442 and 4 more]; COPS3 (IntAct/DIP/BioGRID) [PMID 16036220, 19295130, 21145461, 27029275, 28514442, 33961781 and 3 more]; COPS4 (IntAct/DIP/BioGRID) [PMID 19295130, 21145461, 27029275, 28514442, 33961781, 34878901 and 1 more]; COPS5 (IntAct/DIP/BioGRID) [PMID 18850735, 19295130, 19615732, 21145461, 22013077, 27029275 and 6 more]; COPS6 (IntAct/DIP/BioGRID) [PMID 19295130, 19615732, 21145461, 27029275, 28514442, 33961781 and 2 more]; COPS7A (IntAct/DIP/BioGRID) [PMID 19295130, 21145461, 27029275, 27833851, 28514442, 33961781 and 2 more]; COPS7B (IntAct/BioGRID) [PMID 21145461, 27833851, 28514442, 33961781, 34591642, 35563538]; COPS8 (IntAct/DIP/BioGRID) [PMID 21145461, 26286618, 27029275, 33961781, 34878901, 35563538 and 1 more]; COPS9 (IntAct/BioGRID) [PMID 21145461, 23776465, 35563538]; COPZ1 (BioGRID) [PMID 35563538].
CUL3 interacts with COQ8A (BioGRID) [PMID 35563538]; COQ8B (BioGRID) [PMID 35563538]; CORO1C (BioGRID) [PMID 35563538]; COX4I1 (BioGRID) [PMID 35563538]; COX5A (BioGRID) [PMID 35563538]; CPN2 (IntAct/BioGRID) [PMID 21145461]; CPNE1 (BioGRID) [PMID 35563538]; CPNE3 (BioGRID) [PMID 35563538]; CPNE7 (IntAct/BioGRID) [PMID 21145461]; CPOX (IntAct/BioGRID) [PMID 21145461]; CPSF1 (IntAct/BioGRID) [PMID 21145461]; CPSF2 (IntAct/BioGRID) [PMID 21145461, 35563538]; CPSF6 (IntAct/BioGRID) [PMID 21145461]; CPVL (BioGRID) [PMID 35563538]; CREBBP (BioGRID) [PMID 35563538]; CRELD1 (BioGRID) [PMID 35563538]; CRELD2 (BioGRID) [PMID 35563538]; CRIM1 (BioGRID) [PMID 35563538]; CRIP2 (BioGRID) [PMID 35563538]; CRIPT (BioGRID) [PMID 35563538]; CRYBG1 (IntAct/BioGRID) [PMID 21145461]; CS (BioGRID) [PMID 35563538]; CSDE1 (IntAct/BioGRID) [PMID 21145461, 35563538]; CSE1L (BioGRID) [PMID 35563538]; CSNK1A1L (BioGRID) [PMID 35563538].
CUL3 interacts with CSNK1E (BioGRID) [PMID 35563538]; CSNK2A1 (BioGRID) [PMID 35563538]; CSNK2A2 (BioGRID) [PMID 35563538]; CSNK2B (BioGRID) [PMID 31901862, 35563538]; CSRP2 (BioGRID) [PMID 35563538]; CSTB (IntAct/BioGRID) [PMID 21145461]; CSTF3 (IntAct/BioGRID) [PMID 21145461]; CTBP1 (BioGRID) [PMID 35563538]; CTBP2 (BioGRID) [PMID 35563538]; CTCF (BioGRID) [PMID 35563538]; CTNNB1 (IntAct/BioGRID) [PMID 21145461]; CTNNBL1 (BioGRID) [PMID 35563538]; CTNND1 (IntAct/BioGRID) [PMID 21145461, 35563538]; CTPS1 (IntAct/BioGRID) [PMID 21145461, 35563538]; CTPS2 (BioGRID) [PMID 35563538]; CTSB (BioGRID) [PMID 35563538]; CTSZ (BioGRID) [PMID 35563538]; CTTN (IntAct/BioGRID) [PMID 21145461]; CTU1 (BioGRID) [PMID 35563538]; CTU2 (BioGRID) [PMID 35563538]; CUL1 (IntAct/DIP/BioGRID) [PMID 19617556, 21145461, 26344197, 35563538, 35831314]; CUL2 (DIP/BioGRID) [PMID 19617556, 26344197, 35563538, 35831314]; CUL4A (IntAct/DIP/BioGRID) [PMID 19617556, 21145461]; CUL4B (IntAct/DIP/BioGRID) [PMID 19617556, 21145461, 35563538]; CUL5 (IntAct/DIP/BioGRID) [PMID 19037258, 19617556, 21145461, 22709582, 35563538].
CUL3 interacts with CUL7 (BioGRID) [PMID 35563538]; CUL9 (BioGRID) [PMID 35563538]; CWC15 (IntAct/BioGRID) [PMID 26949739]; CYFIP1 (BioGRID) [PMID 35563538]; CYLD (BioGRID) [PMID 31067453, 35563538]; DAP3 (BioGRID) [PMID 35563538]; DAPK1 (IntAct/BioGRID) [PMID 20389280]; DARS1 (IntAct/BioGRID) [PMID 21145461, 35563538, 35831314]; DARS2 (BioGRID) [PMID 35563538]; DAXX (BioGRID) [PMID 16524876]; DAZAP1 (IntAct/BioGRID) [PMID 21145461]; DCAF1 (BioGRID) [PMID 35563538]; DCAF11 (BioGRID) [PMID 35563538]; DCAF7 (BioGRID) [PMID 35563538]; DCD (IntAct/BioGRID) [PMID 21145461]; DCTN1 (IntAct/BioGRID) [PMID 21145461, 35563538]; DCTN2 (IntAct/BioGRID) [PMID 21145461]; DCUN1D1 (IntAct/DIP/BioGRID) [PMID 18826954, 19617556, 21145461, 23201271, 24192928, 25349211 and 6 more]; DCUN1D2 (IntAct/DIP/BioGRID) [PMID 19617556, 23201271, 26906416]; DCUN1D3 (IntAct/DIP/BioGRID) [PMID 19617556, 23201271, 25349211, 26906416]; DCUN1D4 (BioGRID) [PMID 23201271, 26906416]; DCUN1D5 (BioGRID) [PMID 23201271, 24192928, 26906416]; DDA1 (BioGRID) [PMID 35563538]; DDB1 (IntAct/BioGRID) [PMID 21145461, 35563538]; DDIT3 (BioGRID) [PMID 23213463].
CUL3 interacts with DDOST (BioGRID) [PMID 35563538]; DDR2 (IntAct) [PMID 21145461]; DDX1 (IntAct/BioGRID) [PMID 21145461, 35563538]; DDX11 (BioGRID) [PMID 35563538]; DDX17 (IntAct/BioGRID) [PMID 21145461, 35563538]; DDX18 (IntAct/BioGRID) [PMID 21145461]; DDX20 (BioGRID) [PMID 35563538]; DDX21 (BioGRID) [PMID 21145461, 35563538]; DDX24 (IntAct/BioGRID) [PMID 21145461, 35563538]; DDX28 (IntAct/BioGRID) [PMID 21145461]; DDX39A (BioGRID) [PMID 35563538]; DDX39B (BioGRID) [PMID 35563538]; DDX3X (IntAct/BioGRID) [PMID 21145461, 35563538]; DDX4 (IntAct/BioGRID) [PMID 21145461]; DDX41 (IntAct/BioGRID) [PMID 21145461]; DDX46 (IntAct/BioGRID) [PMID 21145461, 35563538]; DDX5 (IntAct/BioGRID) [PMID 21145461, 35563538]; DDX50 (IntAct/BioGRID) [PMID 21145461, 35563538]; DDX54 (BioGRID) [PMID 35563538]; DDX56 (IntAct) [PMID 21145461]; DDX6 (IntAct/BioGRID) [PMID 21145461, 35831314]; DEF8 (BioGRID) [PMID 35563538]; DERL2 (IntAct/BioGRID) [PMID 26949739]; DGCR8 (IntAct/BioGRID) [PMID 21145461]; DGKE (BioGRID) [PMID 35563538].
CUL3 interacts with DHCR24 (BioGRID) [PMID 35563538]; DHCR7 (BioGRID) [PMID 35563538]; DHPS (BioGRID) [PMID 35563538]; DHRS7B (BioGRID) [PMID 35563538]; DHX15 (IntAct/BioGRID) [PMID 21145461, 26949739, 35563538]; DHX30 (IntAct/BioGRID) [PMID 21145461, 35563538]; DHX32 (BioGRID) [PMID 35563538]; DHX36 (IntAct/BioGRID) [PMID 21145461]; DHX38 (IntAct/BioGRID) [PMID 21145461]; DHX8 (IntAct/BioGRID) [PMID 21145461]; DHX9 (IntAct/BioGRID) [PMID 21145461, 35563538]; DIABLO (BioGRID) [PMID 35563538]; DICER1 (IntAct/BioGRID) [PMID 21145461, 35563538]; DIDO1 (BioGRID) [PMID 35563538]; DIMT1 (BioGRID) [PMID 35563538]; DIS3 (IntAct/BioGRID) [PMID 21145461, 35563538]; DISP1 (BioGRID) [PMID 35563538]; DKC1 (IntAct/BioGRID) [PMID 26949739]; DLC1 (BioGRID) [PMID 24082123]; DLD (IntAct) [PMID 21145461]; DLG4 (BioGRID) [PMID 21145461]; DLG5 (IntAct/BioGRID) [PMID 21145461]; DLGAP3 (IntAct/BioGRID) [PMID 21145461]; DLL3 (BioGRID) [PMID 35563538]; DMWD (BioGRID) [PMID 25011449].
CUL3 interacts with DNA2 (BioGRID) [PMID 35563538]; DNAAF2 (BioGRID) [PMID 35563538]; DNAAF5 (BioGRID) [PMID 35563538]; DNAH14 (BioGRID) [PMID 35563538]; DNAH17 (BioGRID) [PMID 35563538]; DNAJA1 (IntAct/BioGRID) [PMID 21145461, 35563538]; DNAJA2 (IntAct/BioGRID) [PMID 21145461, 35563538]; DNAJA3 (IntAct/BioGRID) [PMID 21145461, 35563538]; DNAJB1 (IntAct/BioGRID) [PMID 21145461, 35563538]; DNAJB11 (IntAct/BioGRID) [PMID 21145461, 35563538]; DNAJB12 (BioGRID) [PMID 35563538]; DNAJB2 (BioGRID) [PMID 35563538]; DNAJB6 (IntAct/BioGRID) [PMID 21145461, 35563538]; DNAJC10 (IntAct/BioGRID) [PMID 21145461, 35563538]; DNAJC11 (BioGRID) [PMID 35563538]; DNAJC13 (IntAct/BioGRID) [PMID 21145461]; DNAJC16 (BioGRID) [PMID 35563538]; DNAJC7 (IntAct/BioGRID) [PMID 21145461, 35563538]; DNAJC9 (IntAct/BioGRID) [PMID 21145461]; DNMT1 (BioGRID) [PMID 35563538]; DNMT3B (BioGRID) [PMID 20847044]; DNTT (BioGRID) [PMID 18429817]; DOCK5 (BioGRID) [PMID 35563538]; DOCK7 (BioGRID) [PMID 35563538]; DPAGT1 (IntAct/BioGRID) [PMID 21145461].
CUL3 interacts with DPF2 (IntAct/BioGRID) [PMID 21145461, 35563538]; DPH7 (BioGRID) [PMID 25011449]; DPM1 (BioGRID) [PMID 35563538]; DPY30 (BioGRID) [PMID 35563538]; DPYSL2 (BioGRID) [PMID 35563538, 35831314]; DPYSL3 (BioGRID) [PMID 35563538]; DRD4 (BioGRID) [PMID 18303015, 26717573]; DRG1 (BioGRID) [PMID 35563538]; DROSHA (IntAct/BioGRID) [PMID 21145461]; DSP (IntAct/BioGRID) [PMID 21145461, 35563538, 35831314]; DSTN (BioGRID) [PMID 35563538]; DTL (BioGRID) [PMID 35563538]; DTX3 (BioGRID) [PMID 35563538]; DTX3L (BioGRID) [PMID 35563538]; DUS1L (BioGRID) [PMID 35563538]; DUS3L (BioGRID) [PMID 35563538]; DUT (IntAct/BioGRID) [PMID 21145461]; DVL2 (BioGRID) [PMID 27477274, 35563538]; DYNC1H1 (IntAct/BioGRID) [PMID 21145461, 35563538]; DYNC1I1 (IntAct/BioGRID) [PMID 21145461]; DYNC1I2 (IntAct/BioGRID) [PMID 21145461]; DYNC1LI1 (IntAct/BioGRID) [PMID 21145461, 35563538]; DYNC1LI2 (IntAct/BioGRID) [PMID 21145461]; DYNC2LI1 (BioGRID) [PMID 35563538]; DYNLL1 (BioGRID) [PMID 35563538].
CUL3 interacts with DYNLL2 (BioGRID) [PMID 35563538]; DYNLRB1 (IntAct/BioGRID) [PMID 21145461, 35563538]; DYNLT1 (IntAct/BioGRID) [PMID 21145461]; DYRK1A (BioGRID) [PMID 35563538]; DYRK4 (IntAct/BioGRID) [PMID 21988832]; EARS2 (BioGRID) [PMID 35563538]; EBNA1BP2 (IntAct/BioGRID) [PMID 21145461, 35563538]; ECD (BioGRID) [PMID 35563538]; ECH1 (BioGRID) [PMID 35563538]; ECPAS (BioGRID) [PMID 35563538]; EDARADD (BioGRID) [PMID 35563538]; EDC3 (BioGRID) [PMID 35563538]; EDC4 (BioGRID) [PMID 35563538]; EEA1 (BioGRID) [PMID 35563538]; EEF1A1 (IntAct/BioGRID) [PMID 21145461, 35563538]; EEF1A2 (IntAct/BioGRID) [PMID 21145461, 26949739]; EEF1B2 (IntAct/BioGRID) [PMID 21145461, 35563538]; EEF1D (BioGRID) [PMID 35563538]; EEF1E1 (BioGRID) [PMID 35563538]; EEF1G (IntAct/BioGRID) [PMID 21145461, 35563538]; EEF2 (IntAct/BioGRID) [PMID 21145461, 35563538]; EFEMP1 (BioGRID) [PMID 35563538]; EFNB1 (IntAct/BioGRID) [PMID 21988832]; EFTUD2 (IntAct/BioGRID) [PMID 21145461, 35563538]; EGFL7 (BioGRID) [PMID 35563538].
CUL3 interacts with EGLN1 (BioGRID) [PMID 31763849, 35563538]; EGLN2 (BioGRID) [PMID 28089830]; EHMT1 (BioGRID) [PMID 35563538]; EHMT2 (BioGRID) [PMID 35563538]; EIF1AY (IntAct/BioGRID) [PMID 21145461]; EIF2AK2 (IntAct/BioGRID) [PMID 21145461]; EIF2B3 (BioGRID) [PMID 35563538]; EIF2B5 (BioGRID) [PMID 35563538]; EIF2D (IntAct/BioGRID) [PMID 21145461]; EIF2S1 (BioGRID) [PMID 35563538]; EIF2S2 (BioGRID) [PMID 35563538]; EIF2S3 (BioGRID) [PMID 35563538]; EIF3A (BioGRID) [PMID 35563538]; EIF3B (BioGRID) [PMID 35563538]; EIF3C (BioGRID) [PMID 21145461]; EIF3CL (BioGRID) [PMID 21145461, 35563538]; EIF3D (BioGRID) [PMID 31280863, 35563538]; EIF3E (BioGRID) [PMID 35563538]; EIF3F (BioGRID) [PMID 35563538]; EIF3G (IntAct/BioGRID) [PMID 21145461]; EIF3I (IntAct/BioGRID) [PMID 21145461, 35563538]; EIF3K (BioGRID) [PMID 35563538]; EIF4A1 (BioGRID) [PMID 21145461, 35563538]; EIF4A3 (IntAct/BioGRID) [PMID 21145461, 35563538]; EIF4B (IntAct/BioGRID) [PMID 21145461].
CUL3 interacts with EIF4G1 (IntAct/BioGRID) [PMID 21145461, 35563538]; EIF5A (BioGRID) [PMID 35563538]; EIF5A2 (IntAct/BioGRID) [PMID 21145461]; EIF5B (BioGRID) [PMID 35563538]; EIF6 (IntAct/BioGRID) [PMID 21145461, 35563538]; ELAVL1 (IntAct/BioGRID) [PMID 21145461, 35563538, 35831314]; ELAVL2 (IntAct/BioGRID) [PMID 21145461]; ELOA (IntAct/BioGRID) [PMID 27173435]; ELOB (IntAct/BioGRID) [PMID 21145461, 35563538]; ELOC (IntAct/BioGRID) [PMID 21145461, 21988832, 35563538]; ELP1 (IntAct/BioGRID) [PMID 21145461, 35563538]; ELP3 (BioGRID) [PMID 35563538]; EMC1 (IntAct/BioGRID) [PMID 21145461]; EMD (IntAct/BioGRID) [PMID 21145461, 35563538]; ENC1 (IntAct/BioGRID) [PMID 15983046, 21145461, 28514442, 30190310, 33961781, 35120648 and 1 more]; ENO1 (IntAct/BioGRID) [PMID 21145461, 35563538]; ENO2 (IntAct/BioGRID) [PMID 21145461]; EP300 (BioGRID) [PMID 33742100, 35563538]; EPOP (IntAct/BioGRID) [PMID 27705803]; EPPK1 (IntAct/BioGRID) [PMID 21145461, 35563538]; EPRS1 (IntAct/BioGRID) [PMID 21145461, 35563538, 35831314]; ERAL1 (IntAct/BioGRID) [PMID 21145461, 35563538]; ERBB2 (BioGRID) [PMID 35563538]; ERBIN (BioGRID) [PMID 25011449, 35563538]; ERC1 (IntAct/BioGRID) [PMID 21145461].
CUL3 interacts with ERCC2 (BioGRID) [PMID 35563538]; ERG (BioGRID) [PMID 26344095]; ESPL1 (BioGRID) [PMID 35563538]; ESR1 (BioGRID) [PMID 18414007]; ESR2 (BioGRID) [PMID 29509190]; ESRP2 (BioGRID) [PMID 35563538]; ESRRA (BioGRID) [PMID 35563538]; ESYT1 (BioGRID) [PMID 35563538]; ESYT2 (BioGRID) [PMID 35563538]; ETFA (BioGRID) [PMID 35563538]; EVPL (BioGRID) [PMID 35563538]; EWSR1 (IntAct/BioGRID) [PMID 21145461, 35563538]; EXOC2 (BioGRID) [PMID 35563538]; EXOC5 (BioGRID) [PMID 35563538]; EXOC6 (BioGRID) [PMID 35563538]; EXOC7 (BioGRID) [PMID 35563538]; EXOC8 (BioGRID) [PMID 35563538]; EXOSC10 (IntAct/BioGRID) [PMID 21145461]; EXOSC5 (IntAct/BioGRID) [PMID 21145461]; EXOSC6 (IntAct/BioGRID) [PMID 21145461]; EXOSC9 (IntAct/BioGRID) [PMID 21145461]; EZR (BioGRID) [PMID 35563538]; FADD (BioGRID) [PMID 23142077]; FADS2 (BioGRID) [PMID 35563538]; FAF1 (IntAct/BioGRID) [PMID 18775313, 28443643].
CUL3 interacts with FAF2 (BioGRID) [PMID 18775313, 35563538]; FAM120A (IntAct/BioGRID) [PMID 21145461]; FAM120B (IntAct/BioGRID) [PMID 21145461, 35563538]; FAM193A (BioGRID) [PMID 35563538]; FAM193B (BioGRID) [PMID 26188516, 35563538]; FAM221A (BioGRID) [PMID 35563538]; FAM53C (BioGRID) [PMID 35563538]; FAM83D (BioGRID) [PMID 35563538]; FAM91A1 (BioGRID) [PMID 35563538]; FAM98A (IntAct/BioGRID) [PMID 21145461]; FAM98B (IntAct/BioGRID) [PMID 21145461]; FANCD2 (BioGRID) [PMID 35563538]; FANCI (IntAct/BioGRID) [PMID 21145461, 35563538]; FAR1 (IntAct/BioGRID) [PMID 21145461, 35563538]; FAR2 (BioGRID) [PMID 35563538]; FARS2 (IntAct/BioGRID) [PMID 21145461, 35563538]; FARSA (IntAct/BioGRID) [PMID 21145461, 35563538]; FAS (BioGRID) [PMID 35563538]; FASN (IntAct/BioGRID) [PMID 21145461, 35563538]; FASTKD5 (BioGRID) [PMID 35563538]; FAT1 (BioGRID) [PMID 35563538]; FAU (IntAct/BioGRID) [PMID 21145461]; FBF1 (IntAct/BioGRID) [PMID 21145461]; FBL (IntAct/BioGRID) [PMID 21145461, 35563538]; FBLIM1 (BioGRID) [PMID 35563538].
CUL3 interacts with FBLN1 (BioGRID) [PMID 35563538]; FBN1 (BioGRID) [PMID 35563538]; FBN2 (BioGRID) [PMID 35563538]; FBXL17 (IntAct/BioGRID) [PMID 21145461, 30190310, 35563538]; FBXL19 (BioGRID) [PMID 35563538]; FBXO21 (BioGRID) [PMID 35563538]; FBXO22 (BioGRID) [PMID 35563538]; FBXO3 (IntAct/BioGRID) [PMID 21145461, 35563538]; FBXO30 (BioGRID) [PMID 35563538]; FBXO38 (BioGRID) [PMID 35563538]; FBXO45 (BioGRID) [PMID 35563538]; FBXO5 (BioGRID) [PMID 35563538]; FBXW5 (BioGRID) [PMID 25011449]; FCSK (BioGRID) [PMID 35563538]; FDFT1 (BioGRID) [PMID 35563538]; FDPS (BioGRID) [PMID 35831314]; FECH (IntAct/BioGRID) [PMID 21145461, 35563538]; FEZ2 (BioGRID) [PMID 35563538]; FGD1 (BioGRID) [PMID 35563538]; FGD4 (BioGRID) [PMID 35563538]; FHL1 (BioGRID) [PMID 35563538]; FHL2 (BioGRID) [PMID 35563538]; FHL3 (BioGRID) [PMID 35563538]; FIP1L1 (BioGRID) [PMID 35563538]; FIS1 (BioGRID) [PMID 35563538].